# positive regulation of smooth muscle cell apoptotic process

Organism: Homo sapiens
Source: miEAA, miRPathDB GO Biological process mature

microRNAs (9):
hsa-miR-490-5p, hsa-miR-34c-5p, hsa-miR-16-5p, hsa-miR-27a-3p, hsa-miR-202-3p, hsa-miR-4302, hsa-miR-92a-3p, hsa-miR-590-5p, hsa-miR-15b-5p
